abnormal paradoxical sleep pattern
Rattus norvegicus, Rat Genome Database, Mammalian Phenotype annotations

any anomaly in the frequency or duration of the sleep stage in which dreams occur and the body undergoes marked changes including rapid eye movement, loss of reflexes, and increased pulse rate and brain activity

Identifier: MP:0012288
Synonyms: abnormal rapid eye movement sleep pattern; abnormal REM sleep pattern
Parent terms: is a abnormal sleep pattern
Child terms with annotated genes: abnormal frequency of paradoxical sleep (1)

Genes whose perturbation gives this phenotype (1):
- Nlgn3 (neuroligin 3): PMID:28958035

Further genes annotated to more specific terms (1):
Grin2b
